GO term: nucleobase-containing small molecule interconversion
Species: Homo sapiens
Database: Gene Ontology annotations
Description: The chemical reactions and pathways by which a nucleobase, nucleoside or nucleotide small molecule is synthesized from another nucleobase, nucleoside or nucleotide small molecule.
Identifier: GO:0015949
Parent terms: is a nucleobase-containing small molecule metabolic process
Aspect: biological process
Evidence codes: IEA electronic annotation; TAS traceable author statement

Genes annotated directly (2):
- AK1 (adenylate kinase 1): involved in, TAS; IEA
- CMPK1 (cytidine/uridine monophosphate kinase 1): involved in, TAS; IEA

Genes annotated directly: involved in, TAS (7):
AK2, AK4, AK6, GLRX, GUK1, NME6, NUDT13
